Organism: Rattus norvegicus
Source: miEAA, miRWalk GO mature

microRNAs (2):
- rno-miR-145-5p
- rno-miR-21-5p

microRNA set: GO0004784 superoxide dismutase activity
